# glucosylceramide biosynthetic process

Organism: Caenorhabditis elegans
Source: Gene Ontology annotations
Aspect: biological process
Evidence codes: IBA biological aspect of ancestor; IEA electronic annotation; IGI genetic interaction

The chemical reactions and pathways resulting in the formation of glucosylceramides, any compound composed of a ceramide backbone covalently linked to a glucose. The glucose can be further elongated with the sequential addition of various carbohydrate units.

Genes annotated directly (3):
- cgt-3 (Ceramide glucosyltransferase 3): involved in, IGI with cgt-1 PMID:26115433; IBA; IEA
- cgt-2 (Ceramide glucosyltransferase 2): involved in, IBA; IEA
- cgt-1 (Ceramide glucosyltransferase 1): involved in, IGI with cgt-3 PMID:26115433; IBA; IEA

Identifier: GO:0006679
Synonyms: glucosylceramide anabolism; glucosylceramide biosynthesis; glucosylceramide formation; glucosylceramide synthesis
Parent terms: is a glucosylceramide metabolic process; is a glycosphingolipid biosynthetic process; is a ceramide biosynthetic process
